# GO0006139 nucleobase containing compound metabolic process

Organism: Homo sapiens
Source: miEAA, miRWalk GO mature

microRNAs (53):
hsa-let-7b-5p hsa-miR-1-3p hsa-miR-103a-3p hsa-miR-10a-5p hsa-miR-1180-3p hsa-miR-122-5p hsa-miR-1226-3p hsa-miR-1229-3p hsa-miR-124-3p hsa-miR-1260b hsa-miR-1296-5p hsa-miR-1301-3p hsa-miR-132-3p hsa-miR-133a-3p hsa-miR-149-5p hsa-miR-155-5p hsa-miR-16-5p hsa-miR-17-5p hsa-miR-186-3p hsa-miR-186-5p hsa-miR-18a-3p hsa-miR-192-5p hsa-miR-193b-3p hsa-miR-194-5p hsa-miR-196a-5p
hsa-miR-196b-5p hsa-miR-197-3p hsa-miR-19a-3p hsa-miR-21-5p hsa-miR-215-5p hsa-miR-222-3p hsa-miR-26b-5p hsa-miR-30c-5p hsa-miR-30d-5p hsa-miR-320a-3p hsa-miR-320b hsa-miR-324-5p hsa-miR-331-3p hsa-miR-335-5p hsa-miR-34a-5p hsa-miR-375-3p hsa-miR-423-3p hsa-miR-423-5p hsa-miR-425-5p hsa-miR-484 hsa-miR-615-3p hsa-miR-7-5p hsa-miR-744-5p hsa-miR-92a-3p hsa-miR-92b-3p
hsa-miR-93-3p hsa-miR-93-5p hsa-miR-99a-5p
